Dent disease type 2
Homo sapiens, GenCC gene-disease validity submissions

Identifier: MONDO:0010359

Genes (1):
- OCRL (OCRL inositol polyphosphate-5-phosphatase): definitive (x-linked, Ambry Genetics); strong (x-linked, Labcorp Genetics (formerly Invitae)) PMID:9048911 PMID:15627218; strong (x-linked, Laboratory for Molecular Medicine); supportive (x-linked, Orphanet) PMID:22876375; 1 more
